Organism: Homo sapiens
Source: DisGeNET, curated associations
Class: Neoplastic Process; Experimental Model of Disease

Associated genes (7):
- BRAF (B-Raf proto-oncogene, serine/threonine kinase): score 0.30; CTD; 2 papers
- CALR (calreticulin): score 0.30; CTD; 1 papers
- IFNB1 (interferon beta 1): score 0.30; CTD; 1 papers
- PTEN (phosphatase and tensin homolog): score 0.30; CTD; 1 papers
- PXN (paxillin): score 0.30; CTD; 1 papers
- KDM1A (lysine demethylase 1A): score 0.30; CTD; 1 papers
- KDM4C (lysine demethylase 4C): score 0.30; CTD; 1 papers

Disease: Melanoma, Experimental
UMLS: C0025205
